GO term: cortical actin cytoskeleton
Species: Danio rerio
Database: Gene Ontology annotations
Description: The portion of the actin cytoskeleton, comprising filamentous actin and associated proteins, that lies just beneath the plasma membrane.
Identifier: GO:0030864
Parent terms: is a cortical cytoskeleton; part of actin cytoskeleton
Child terms with annotated genes: actomyosin contractile ring (3); spectrin (4)
Aspect: cellular component
Evidence codes: IBA biological aspect of ancestor; IEA electronic annotation

Genes annotated directly (2):
- si:dkey-197j19.6 (si:dkey-197j19.6): located in, IEA
- sptbn1 (spectrin, beta, non-erythrocytic 1): located in, IEA

Genes annotated directly: is active in, IBA (22):
- capzb (capping actin protein of muscle Z-line subunit beta)
- dbnlb (drebrin like b)
- hip1 (huntingtin interacting protein 1)
- hip1rb (huntingtin interacting protein 1 related b)
- llgl1 (LLGL scribble cell polarity complex component 1)
- llgl2 (LLGL scribble cell polarity complex component 2)
- mlpha (melanophilin a)
- mlphb (melanophilin b)
- myripa (myosin VIIA and Rab interacting protein a)
- myripb (myosin VIIA and Rab interacting protein b)
- ppp1r9a (protein phosphatase 1, regulatory subunit 9A)
- ppp1r9ala (protein phosphatase 1 regulatory subunit 9A-like A)
- ppp1r9alb (protein phosphatase 1 regulatory subunit 9A-like B)
- ppp1r9ba (protein phosphatase 1, regulatory subunit 9Ba)
- samd14 (sterile alpha motif domain containing 14)
- shroom1 (shroom family member 1)
- shroom2a (shroom family member 2a)
- shroom4 (shroom family member 4)
- si:dkey-238i5.2 (si:dkey-238i5.2)
- si:dkey-40c11.2 (si:dkey-40c11.2)
- sptan1 (spectrin alpha, non-erythrocytic 1)
- sptb (spectrin, beta, erythrocytic)

Further genes annotated to more specific terms (5):
rtkna, rtknb, sptbn4b, sptbn2, anln
